Structure: ABarpppa
Species: Caenorhabditis elegans
Database: Alliance of Genome Resources curated wild-type expression
Description: embryonic cell
Identifier: WBbt:0006689
Parent terms: is a embryonic cell

Genes expressed here (3):
- egl-18 (Putative transcription factor egl-18): (Nematoda Life Stage, in situ reporter) PMID:11532911
- elt-6 (Transcription factor elt-6): (Nematoda Life Stage, in situ reporter) PMID:11532911
- hlh-2 (Helix-loop-helix protein hlh-2): (Nematoda Life Stage, immunohistochemistry) PMID:9187144
